ZNF778 (zinc finger protein 778)
Homo sapiens, ChEA3 tissue library, urinary

Content: genes co-expressed with the factor in samples of this tissue

Co-expressed genes (300):
WASHC2EP, AC005154.7, NKAPP1, PKD2L2, PGA4, VDAC1P8, SENP8, CHRNB2, IQCH, RP11-113D6.10, RCL1, RPL23AP87, C20orf204, TIRAP, ZC3H10, ZC3H12B, ZNF839, ALX3, BRD3OS, SLC25A51, CCDC180, PARGP1, RAB40A, ZNF705EP, HMGN2P46,
AC093642.5, IQCC, CEP164P1, ZNF705A, TANGO6, TBC1D26, PKD1L3, HAPSTR1, MRPS31P5, POM121L9P, KRTAP5-11, C10orf143, RP11-407P15.1, BEND3P3, MISFA, ADAMTS7P4, CC2D2B, SUGT1P3, GRM5, XX-FW81066F1.2, ZNF23, CYP2G1P, TMEM231, TPTE2P6, GLUD1P3,
FAM90A12, TAS2R12P, ZNF596, RP11-295P9.13, SRP54-AS1, CR848007.2, SUGT1, PGA5, RP11-27I1.4, MLIP, STRIP1, ULK4P2, RP11-343C2.9, CSNK1G1, RAB40AL, VMA12, RP11-69H7.2, RP11-403I13.9, RP11-505K9.4, ADAM21, ALG10, INSL6, UBE2Q2P1, AC016582.2, UBXN8,
RP11-100G15.12, BMS1P7, BMS1P21, CHRM1, PDPK2P, RP11-252A24.2, NR2E3, PFN1P3, SUGT1P1, RP11-697N18.3, RP11-84A14.6, CCDC192, STPG4, NOL12, SLC30A5, LRRC37A6P, MRPL35P3, AC023908.1, FAM86HP, CTD-2285G11.1, ZPR1P1, RP5-937E21.8, RP11-508N22.9, LINC00674, H3P4,
WASHC2FP, BMS1P2, RP4-614O4.11, FAM187B2P, ANTXRLP1, CCL27, RP11-193F5.4, TRGV1, PGBD4P3, RP11-236F9.2, DEFB109D, AC130709.1, CTD-2313N18.7, VPS11, OR52V1P, PFN1P4, FUT4, MRPS31P4, RP11-43F13.1, LGALS9DP, AC007272.3, CENPBD1P, PFN1P8, ADAM20P1, SIGLEC22P,
AC002429.5, RP11-23J9.6, AP002884.2, RP11-369J21.13, RPL23AP53, RP11-119D9.4, MIPEPP3, LMO7DN, SPTLC1P1, BMS1P4, PPP1R2P1, SERHL2, AC018804.6, ZBTB32, ZNF550, RP11-15H20.8, RP11-77K12.5, SMURF2P1, OR2A1, MBL1P, RP11-574K11.31, RPL23AP51, AC055876.1, AC090958.5, RP11-885B4.2,
TEX12, ZNF57, LA16C-306E5.2, PRSS51, RP11-119F19.4, RP11-157L3.6, ENPP7P1, FAM86FP, RP11-123K3.4, DGCR5, RP11-73B2.6, RP11-402G3.3, PTCHD3P1, RP11-403F21.4, TEX21P, RP11-402G3.5, PPP2R2D, PHF24, CTXN2, KLRA1P, RP11-474N8.9, AC213203.1, HEATR4, RP11-23J9.7, RP11-382B18.5,
SNUPN, RP11-15B24.5, TRGV3, OR52H2P, HMGN2P28, GLUD1P2, RP11-586K12.13, TSTD3P, REP15, FAM238A, NPPA, RP3-465N24.5, RP11-6L6.2, ULK4P3, AGAP13P, IDSP1, RP3-511B24.5, EEF1DP2, OR6E1P, RP11-58C22.1, RSU1P2, GPR79P, OR5BK1P, RP5-875O13.6, SPECC1L-ADORA2A,
RP11-10K17.3, PFN1P6, OR5AH1P, RP11-301M17.1, RP11-795F19.5, AC004381.8, RP1-283E3.4, AC144568.4, FAM90A1, RP11-50E11.2, CCDC196, ZBTB45P1, PARP4P3, RP1-302G2.5, XXBAC-BPG181B23.6, TRGV2, ANKRD62P1, RP11-96L14.7, CTD-2666L21.1, RP11-262H14.11, ACYP2, RPS3AP34, RP11-340E6.1, AC243587.1, HMGN2P5,
GS1-259H13.13, RPS21P4, RP11-605P22.1, DCP1A, SSUH2, TRIM26BP, CYP4F25P, KRT18P12, C14orf180, RP11-134E15.1, AF011889.5, FAM182B, RNASE3, PPP1R2, CTC-295J13.3, AGAP10P, ESRRAP2, RP11-213G2.1, RP11-100G15.10, GCSHP3, RPS10P2, RFPL1, RP11-266K4.1, RP11-403P17.5, YTHDF3,
RP11-274B21.13, GHRL, RP11-104G3.2, ACKR5, CH17-13I23.3, AC092835.2, GJA9, HCG27, RP11-453E17.3, ANKRD18CP, GLUD1P6, RP13-210D15.4, HMGN2P27, SYNJ2BP-COX16, RP11-381O7.3, RP11-303G3.6, RP11-74M13.5, CCPG1, RP11-727A23.1, ZCCHC18, AC005779.2, CD101, OR51K1P, RP11-6B6.3, SIGLEC16,
SPDYE15, MKRN3, RP11-214K3.25, FAM91A1, PDXDC1, PSPC1P1, EMG1, RP11-1223D19.2, ULK4P1, OR3A3, NFATC3, AC131097.4, RP11-146B14.1, BTNL10P, RP11-727A23.8, TPTE2P3, TDH, PDE4DIPP4, RPL23AP34, RPSAP41, RP11-495P10.10, RPL13P6, POLR1HASP, RP11-458D21.5, RP11-244K5.6
